# TTK

Organism: Homo sapiens
Source: Harmonizome dataset Kinase Library Serine Threonine Kinome Atlas
Set type: kinase
Association: substrate-kinase associations from high-thorughput phosphoproteomics data
Measurement: protein phosphorylation by PSPA

TTK protein kinase. This gene encodes a dual specificity protein kinase with the ability to phosphorylate tyrosine, serine and threonine. Associated with cell proliferation, this protein is essential for chromosome alignment at the centromere during mitosis and is required for centrosome duplication. It has been found to be a critical mitotic checkpoint protein for accurate segregation of chromosomes during mitosis. Tumorigenesis may occur when this protein fails to degrade and produces excess centrosomes resulting in aberrant mitotic spindles. Alternative splicing results in multiple transcript variants. [provided by RefSeq, Nov 2009] (NCBI Entrez Gene Database, 7272)

Genes (100):
C1orf21, PKP4, BTK, PRICKLE1, ADGRE5, RACGAP1, SEPTIN2, YES1, SELPLG, MIER3, SRC, TNKS, SQSTM1, OSBPL8, ARPP21, FBXW2, ATF2, STK3, STK4, MYOM2, KCNMB4, EIF5B, TTN, REPS1, CETN2,
P2RY1, GMPS, GSR, PACSIN2, HSP90AA1, USP47, ATRIP, SF3B2, ADD1, PRRC2B, ARVCF, TCF20, TCF25, TAF8, AHNAK, PTEN, MIER1, LRBA, MLPH, CD44, FYN, HSP90AB1, POLR2E, CYP3A4, MYO5B,
PTPN12, SMAD2, PNP, NUP85, GPATCH2L, KRT18, KPNA2, HSPB1, TAF1, PDCD11, MAPK14, TP53BP1, RACK1, EVA1B, ADIPOR1, CEP43, RFFL, CALCOCO2, EMD, BASP1, MAPK3, MAPK1, SLC6A15, DKC1, TBC1D2B,
STARD10, TWIST1, TPR, MAP3K5, WAC, TLN1, RPP25, TERF2, UBE2I, EFTUD2, MAD1L1, STAG2, PSEN1, PRCC, CHRM2, CTNND1, DDX10, KIRREL1, PIK3R6, BARD1, ANXA5, ESF1, TARDBP, PFN1, CIC
